# PC(16:1(9Z)/20:5(5Z,8Z,11Z,14Z,17Z))

Organism: Homo sapiens
Source: Harmonizome dataset HMDB Metabolites of Enzymes
Set type: metabolite
Association: protein-metabolite associations by manual literature curation
Measurement: association by literature curation

Genes (77):
ABCB4, APOA5, ARFGAP1, ATP10A, ATP10B, ATP10D, ATP11A, ATP11B, ATP11C, ATP8A1, ATP8A2, ATP8B1, ATP8B2, ATP8B3, ATP8B4, ATP9A, BDH1, CEPT1, CHKA, CHPT1, CLC, LCAT, LPCAT1, LPCAT2, LPCAT3,
LRAT, LYPLA1, LYPLA2, MOGAT2, PCTP, PCYT1A, PCYT1B, PEBP1, PEBP4, PEMT, PITPNA, PITPNB, PITPNM1, PITPNM2, PITPNM3, PLA2G10, PLA2G12A, PLA2G12B, PLA2G15, PLA2G1B, PLA2G2A, PLA2G2C, PLA2G2D, PLA2G2E, PLA2G2F,
PLA2G3, PLA2G4A, PLA2G4B, PLA2G4C, PLA2G4D, PLA2G4E, PLA2G4F, PLA2G5, PLA2G6, PLB1, PLCD3, PLD1, PLD2, PLD3, PLD4, PLD6, PLSCR1, PLSCR2, PLSCR3, PLSCR4, PLSCR5, PLTP, PNPLA6, PTDSS1, SCGB1A1,
SGMS1, SGMS2

Link: http://www.hmdb.ca/metabolites/HMDB08017
